CD80-like, immunoglobulin C2-set
Homo sapiens, Harmonizome dataset InterPro Predicted Protein Domain Annotations

Link: https://www.ebi.ac.uk/interpro/entry/IPR013162
Set type: protein domain
Association: protein-protein domain associations by sequence similarity to domain signatures
Measurement: association by computational motif search

Genes (36):
NPHS1, SIGLEC12, MAG, SIGLEC10, BTN2A1, CRTAM, CADM2, PVR, ALCAM, AGER, CADM3, CADM1, KIRREL2, NECTIN1, CD274, CD200R1, BTN1A1, BCAM, CD80, SIGLEC1, NECTIN3, NECTIN2, CD22, CD276, BTNL2,
KIRREL3, CADM4, BTN3A1, BTN2A2, TMEM25, NECTIN4, LOC102723996, KIRREL1, SIGLEC11, MCAM, CD200R1L
